# PMC9710014-12876 2022 2535 MOESM2 ESM.pdf-44-CSRNP3 CSRNP3

Organism: Homo sapiens
Source: Enrichr library Rummagene transcription factors
Set type: gene sets mined from supplementary tables of open-access papers
Resource: https://rummagene.com/

Genes (48):
P2RY13, BRSK1, LTB, SPRN, ZBTB16, RHOJ, FMC1-LUC7L2, LAT2, STARD9, TTR, LDB2, ABCA3, BCHE, OTULINL, ID4, PHYHIPL, MYH3, BCAM, GAMT, VTN, PCDHB4, SV2B, F8, PLP1, KCNJ8,
CD8A, PLCL1, CD72, SERPINA6, GPR155, DNAH6, GABRB3, ALPL, TMEM132C, CTTNBP2, QPCT, LPL, ITPR1, STK33, CD180, TMEM198, NYAP1, SMARCD3, TBC1D9, TMEM74B, FMC1, CCR5, BHMT2

Study: PMC9710014
